Organism: Mus musculus
Source: MSigDB 2026.2.Mm, Mammalian Phenotype Ontology

Members (102):
Abca3, Aqp1, Aqp2, Asah1, Asl, Aspa, Asxl2, Atp2a2, Atp2b2, Atp7a, Atxn1l, Bicc1, Btd, Cacna2d2, Cacnb4, Casr, Cc2d2a, Cebpa, Chd2, Cisd2, Clic5, Col10a1, Col19a1, Col4a3, Cpe,
Ctnnb1, Cys1, Dbt, Decr1, Des, Dnajc5, Elf3, Elovl4, Epcam, Epha3, F5, Foxp3, Gcdh, Gfus, Gnasas1, Golm1, Gria2, Grid2, Hacd2, Hdac2, Hexb, Hgsnat, Hmgb1, Hmgcs2, Hpdl,
Hsd17b4, Htra2, Ifnar1, Inppl1, Jam3, Lactb2, Lama4, Lamb2, Lrig2, Map1b, Mboat7, Mc2r, Mcoln1, Mecp2, Mex3a, Mn1, Mrpl3, Ndufs4, Nfkb1, Nphp3, Nt5e, Oat, Or10p1, Pck1, Pdpn,
Phox2a, Pou2f2, Ppp1r3b, Prf1, Prop1, Ptger4, Ptges3, Rab27a, Rb1, Rsph9, Scn3a, Scnn1g, Sirt1, Slc19a3, Slc23a1, Slc34a1, Slc38a3, Slc6a9, Smad3, Smpd1, Socs7, Stx11, Timp3, Tnni3, Trim54,
Trp53, Vegfa

Set: MP_ABNORMAL_ALERTNESS
anomaly in the level of awareness or attentiveness
Exact source: MP:0020222
